# Glomerular subepithelial immune-complex deposits

Organism: Homo sapiens
Source: Human Phenotype Ontology gene annotations

A type of glomerular subepithelial deposit characterized by finely granular material deposited between the outer (epithelial) aspect of the glomerular basement membrane (GBM) and the visceral epithelial cell, with varying degrees of incorporation into the GBM and corresponding to immunoglobulin and/or complement by immunofluorescence/immunohistochemistry. This feature is associated with a prominent GBM reflecting an diffuse and relatively uniform increase in thickness (subjective estimate).

Genes with this phenotype in their diseases (1):
- WDR19 (WD repeat domain 19): nephronophthisis 13 (OMIM:614377, 2/2); Senior-Loken syndrome 8 (OMIM:616307, 1/1)

Identifier: HP:0033601
Parent terms: is a Glomerular subepithelial deposits
